GO term: dentinogenesis
Species: Mus musculus
Database: Gene Ontology annotations
Description: The process whose specific outcome is the formation of dentin, the mineralized tissue that constitutes the major bulk of teeth. Dentin may be one of three types: primary dentin, secondary dentin, and tertiary dentin.
Identifier: GO:0097187
Synonyms: dentin development; dentine development
Parent terms: is a odontogenesis of dentin-containing tooth; is a anatomical structure formation involved in morphogenesis
Child terms with annotated genes: dentin mineralization (1)
Aspect: biological process
Evidence codes: IBA biological aspect of ancestor; IEA electronic annotation; IMP mutant phenotype; ISO sequence orthology

Genes annotated directly (5):
- Smpd3 (sphingomyelin phosphodiesterase 3, neutral): acts upstream of or within, IMP PMID:16025116
- Dspp (dentin sialophosphoprotein): acts upstream of or within, IMP PMID:25027178 | involved in, IBA
- Camp (cathelicidin antimicrobial peptide): involved in, IEA
- Fam20c (FAM20C, golgi associated secretory pathway kinase): acts upstream of or within, IMP PMID:22732358
- Serpine1 (serine (or cysteine) peptidase inhibitor, clade E, member 1): involved in, ISO

Further genes annotated to more specific terms (1):
- Tcirg1 (T cell, immune regulator 1, ATPase, H+ transporting, lysosomal V0 protein A3)
